Organism: Homo sapiens
Source: Alliance of Genome Resources disease annotations
Evidence codes: IAGP association of genotype and phenotype; IEA electronic annotation

Associated genes (4):
- ADAR (adenosine deaminase RNA specific): implicated via orthology, IEA based on Adar (Mmu) | implicated, IAGP PMID:23001123; IAGP
- RNASEH2A (ribonuclease H2 subunit A): implicated, IAGP | implicated via orthology, IEA based on RNH201 (Sce)
- SAMHD1 (SAM and HD domain containing deoxynucleoside triphosphate triphosphohydrolase 1): implicated via orthology, IEA based on samhd1a (Dre) | implicated, IAGP
- TREX1 (three prime repair exonuclease 1): implicated via orthology, IEA based on Trex1 (Mmu) | implicated, IAGP

Associated genes: implicated, IAGP (5):
RNASEH2C, IFIH1, RNASEH2B, RNU7-1, LSM11

Disease: Aicardi-Goutieres syndrome
A syndrome that is a genetically heterogeneous encephalopathy characterized in its most severe form by cerebral atrophy, leukodystrophy, intracranial calcifications, chronic cerebrospinal fluid lymphocytosis, increased CSF alpha-interferon, and negative serologic investigations for common prenatal infections.
Identifier: DOID:0050629
Synonyms: AGS; Cree encephalitis; encephalopathy with basal ganglia calcification; familial infantile encephalopathy with intracranial calcification and chronic cerebrospinal fluid lymphocytosis; pseudotoxoplasmosis syndrome
Parent terms: is a autosomal genetic disease; is a basal ganglia calcification; is a syndrome; is a autoimmune disease of the nervous system; is a Nervous System Malformations
